Organism: Mus musculus
Source: PathWhiz, Enrichment Map gene sets
Note: members projected from human orthologs

Genes (40):
Abcc8, Abcc9, Adrb1, Atp1a1, Atp1a2, Atp1a3, Atp1b1, Atp1b2, Atp1b3, Atp2a2, Cacna1c, Cacna1g, Cacna1h, Cacna2d2, Cacnb1, Chrm2, Dlg1, Hcn4, Kcna5, Kcnd3, Kcne1, Kcne2, Kcnh2, Kcnj11, Kcnj2,
Kcnj3, Kcnj4, Kcnj5, Kcnj8, Kcnk1, Kcnq1, Prkaca, Prkar1a, Ryr2, Scn5a, Slc8a1, Snta1, Sntb1, Sntb2, Tpm2

Pathway: Nifedipine Action Pathway
Identifier: PW000394
